S-methyl-5-thioribose-1-phosphate isomerase activity
Caenorhabditis elegans, Gene Ontology annotations

Catalysis of the reaction: S-methyl-5-thio-alpha-D-ribose 1-phosphate = S-methyl-5-thio-D-ribulose 1-phosphate.

Identifier: GO:0046523
Synonyms: 5-methylthioribose-1-phosphate isomerase activity
Parent terms: is a intramolecular oxidoreductase activity, interconverting aldoses and ketoses
Aspect: molecular function
Evidence codes: IBA biological aspect of ancestor; IEA electronic annotation

Genes annotated directly (1):
- C01G10.9 (Methylthioribose-1-phosphate isomerase): enables, IEA; IBA
